Organism: Mus musculus
Source: Enrichr library ChEA 2022
Set type: target genes near binding peaks of a transcription factor in ChIP experiments
Resource: https://maayanlab.cloud/chea3/

Genes (1397):
Prdm16, Col9a2, Tas1r1, Prr7, Sfi1, Id1, Cdk12, Grm4, Rnf220, Matn2, Mrpl21, Cxcr2, Smarca5, Nudt11, Irak3, Slc13a3, Capn13, Ccl5, Aqp3, Slco5a1, Rpl15, Neurod4, Wnt7b, Ndufv2, Dpp7,
Art1, Chchd2, Akap11, Mmp27, Fstl4, Slc43a1, Idh1, Cenpq, Tmem38a, Rbms3, Tdrd9, Krt84, Ston1, Ctdspl2, Dyrk4, Ncoa3, Ptrh2, Gfra2, Stac3, Cd74, Nkd1, Slc27a3, Tecr, Guca2a, Pomc,
Snapin, Heatr1, Acy3, Rep15, Ifna13, Hs3st6, Pex13, Gon4l, B3gnt6, Rps14, Abce1, Tial1, Cacna1b, Serpina5, Plek2, Msra, Srpx2, Tmem64, Gnl2, Mboat1, Aldh4a1, Slc2a7, Adam33, Mppe1, Glis3,
Eftud2, Slc38a9, Tle1, Dnajc28, Cep76, Tcf20, Snrnp25, Spaca3, L3mbtl4, Cdc25c, Rtel1, Kcnip4, Txndc5, Cd6, Odf1, Srrm1, Fxyd2, Arhgap9, Sorbs3, Tk1, Nrcam, Dspp, Ctrl, Osgepl1, Dio2,
Serpinf2, Nefm, Akirin2, Tmem140, Atp6v0a1, Myh11, Cd5l, Ooep, Atpaf2, Ankrd33, Vwa5b2, Wwp1, Uck2, Trpv6, Slc22a16, Hdhd2, Polr3e, Klhdc8a, Smarcc2, Dnajc15, Plekhg2, Stx2, Gnb1, Sema7a, Cenpb,
Slc12a3, A3galt2, Piga, Mgmt, Nfe2l2, Scai, Dcun1d4, Hs6st1, Rragb, Mipep, Bcl2l2, Itm2c, Notch1, Fut7, Dlx5, Ckap2, Crbn, Ankrd54, Ccdc117, Pard6b, Samd10, Greb1l, Noc4l, Sumo3, Syn1,
Zfyve27, Patz1, Pex12, Gpnmb, Slfn5, Fosl2, Ibsp, Hebp1, Lgals7, Tpst1, Rbck1, Hcls1, Hyou1, Lrtm1, Nexn, Gss, Tsc1, Ly75, Rtn4ip1, Slc75a1, Bcl7b, Drc10, Atp6v1c2, Nol11, Atp1a2,
Galnt9, Thap7, Sc5d, Abcg1, Nkx3-2, Slc45a1, S100a1, Sh2b2, Trip13, Tuba1b, Myo5c, Wrn, Csde1, Adra2b, Tnmd, Nfia, St7l, Pik3r6, Ankk1, Cd27, Scyl1, Esr2, Ulk3, Dcun1d3, Nxph4,
Lhcgr, Cdc7, Aldh8a1, Mmaa, Gas2l1, Actn1, Letm2, Nipal1, Fgf23, Abca6, Tmed6, Enpep, Rasgrp3, Lrba, Sele, Znhit2, Adck1, Kcnb1, Ugt1a1, Zdhhc24, Asb5, Slc25a36, Rab40c, Fam184b, Gpatch3,
Surf6, Rnf151, Lman2l, Shisa6, Mapt, CES2, Tuft1, Fsd1, Slc10a6, Dctn4, Sco2, Bin1, Serinc4, Cldn17, Prpf19, Ifnar2, Sez6, Psmd3, Mknk1, Slc38a3, Enthd1, Rab18, Nsg2, Ube3a, Actr5,
Capns1, Slco2a1, Gcm1, Cdyl, Slc10a1, Evx1, Fbln5, Ipo7, Tymp, Lrp12, Pcbp1, Cage1, Prdm6, Grhl3, Foxl1, Nr3c1, Ntn5, Atp6v1d, Mc5r, Sertad2, Sobp, Rbm4b, Pmpcb, Esr1, Tro,
Vgf, Ctsa, Baalc, Unk, Nup37, Snrpe, Ywhaz, Msi2, Pfdn5, Psap, Myo1c, Slc6a12, Fn3k, Ogdh, Gmps, Stc2, Tiam1, Tuba4a, Hoxb8, Eml1, Magohb, Macrod1, Dll1, Slc17a4, Golt1a,
Lactb, Rnf10, Cdc37l1, Bcs1l, Rrn3, Pter, Jmjd4, Lgals9, Ttc39b, Stk11, Plekhg6, Lif, Pelp1, Rpl11, Casp7, Kdm3b, Dph3, Zfand2b, Fbxo43, Tspan11, Aars2, Tcof1, Parp1, Cnot12, Trem1,
Eml6, Sec16a, Cbr1, Cdh15, Lhfpl4, Rfx2, Lcn9, Stag3, Camkk1, Ube2q1, Prm2, Ubp1, Usp36, Pgam2, Kcnk10, Il23r, Snx17, Lrrc58, Stam2, Proz, Dus3l, Nutf2, Sebox, Calm3, Agbl2,
Cd9, Cinp, Rpap3, Mark1, Fgd3, Gipc1, Ncoa4, Mrpl52, Rnf38, Thumpd3, Rasd2, Egr3, Trim42, Sema6b, Efna1, Nploc4, Pum1, Igdcc4, Smg7, Tmprss11f, Eef1d, Chrna10, Ripk2, Pfkp, Cpa1,
Frat1, Lyg2, Irf2, Onecut3, Cxxc5, Stom, Abcc3, Pfas, Ddb2, Cdc25a, Gsdma, Mc1r, Wwc1, Gpbar1, Spag6, Mink1, Anks4b, Aldoc, Prkaca, Cerk, Dcaf7, Mrpl53, Hmgxb3, Yy2, Anapc10,
Lta4h, Hand1, Ambp, Lsm12, Bcas1, Alkbh5, Gnb3, Mael, Map3k13, Lypla1, Sec61a2, Trib1, Lbp, Wdr5b, Grid2, Clpp, Ano4, Rpl38, Grhl1, Tgm5, Pnliprp1, Wdfy2, Myo5b, Mrc1, Spocd1,
Rundc3a, Plxdc1, Rpp38, Srf, Wiz, Snf8, Tatdn1, Tufm, Gpm6a, Colec12, Hexim2, Hvcn1, Slc4a5, Pnma1, Rnaseh2b, Riok2, Atp6v0b, Pgp, Cep55, Trmt11, Shroom1, Ube2t, Sdcbp2, Ipo5, Phkg1,
Mpeg1, Lrrc43, Dhps, Rnf214, Crym, Nubpl, Arpp21, Pla2g12b, Nnat, Ypel1, Ccny, Synj2, Pigg, Cacnb3, Ppp3r1, Rps6kb1, Trpm1, Zbtb22, Thumpd1, Wdr43, Skp2, Krt19, Hps4, Rims4, Ttc34,
Rps26, Hpcal4, Zc3h6, Zfp14, Pcdhb15, Jun, Pdzrn4, Tm7sf2, Sack1a, Smug1, Coxfa4l2, Cacybp, Plekhf2, Cdh20, Dhx15, Hrh2, Afg3l2, Pkhd1l1, Med18, Foxp2, Kif5a, Supt3, Epor, Rab14, Mbtps1, Rab3a,
Podnl1, Sccpdh, Usp32, Lrrc19, Wdr18, Arl16, Vash2, Ptrh1, Nfyb, Thap3, Pde1c, Lrp5, Fcgbp, Parvg, Maneal, Gabrp, Ccl2, Tekt4, Fabp3, Mmp8, Tnfaip8, Gtf2h3, Nlk, Ctnnb1, Ap1s3,
Gga3, Htr5a, Fbxo5, Tgds, Cyp20a1, Klk7, Alcam, Plg, Tulp1, Camk1, Adra2c, Tbc1d9, Mapk7, Cimap1b, Wbp1, Nes, Ccin, Cx3cr1, Rgs14, Fads6, Rdh14, Cdc23, Atp6v1g3, Hgsnat, Bcl2l13,
Cxxc4, Limd1, Exoc6, Mlec, Actr6, Rapgef1, Fgfbp3, Spag11b, Spry4, Pigf, Keap1, Med11, Abhd1, Csnk1g3, Lpar5, Pde10a, Nop10, Map2k7, Noto, Synj2bp, Tcea1, Nkx6-1, Ikzf1, Camk2n2, Sltm,
Enah, Rbm5, Pcgf5, Sephs2, Epyc, Gp5, Mep1b, Ankrd28, Gps1, Evi5l, Itga11, Efs, Dchs1, Enpp7, Kir3dl2, Ucn3, Acin1, Podxl, Atp6v1g1, Cyp2u1, Stard13, Traf6, Eya3, Aplp2, Ninj1,
Dhrs7, Ube3c, Krt33b, Aqp9, Hemk2, Nptx2, Insr, Cebpg, Cldnd1, Fbxl7, Tmc6, Slc19a1, Clec1b, Gab3, C3ar1, Rfx1, Rfx4, Abcg4, Prkcz, Cplx4, Bbs10, Pdf, Gnai3, Galns, Cpne9,
Secisbp2, Tectb, Pacs1, Tmem144, Mynn, Krtcap2, Tsc2, Sbno1, Pold4, Ttc28, Grip1, Hfe, Tspan9, Arsb, Rfc2, Pax4, Spem1, Lcn2, Tlx1, Trpc1, Nostrin, Fam3a, Cetn2, Nsmce1, Ilf3,
Ext1, Med24, Eif3l, Tmem65, Fxr2, Inpp5e, Arfgap3, Wwox, Usp39, Ptges3, Clk4, Pwp2, Tm4sf19, Nup205, Stip1, Chd3, Adam11, Myh6, Aftph, Cyp26c1, Mios, Gjc1, Il9r, Sox13, Abca1,
Gpr135, Gna11, Mcm2, Zdhhc23, Chrna6, Trem2, Bcar1, Cox4i2, Pacsin3, Myl7, Pars2, Slc35b2, Ankrd13d, Bnip1, Pdik1l, Arhgef3, Tmem106a, Gapdh, Rcor1, Foxi2, Gjd3, Mmp14, Cdk11b, Mmp10, Cog2,
Dram1, Slc35b4, Trim16, Snai3, Actl7b, Tbc1d10c, Afap1l2, Slc6a18, Kcmf1, Pdgfrb, Dbnl, Clec1a, Tapt1, Ppp1r1a, Uck1, Ppp1r14a, Xrcc2, Dppa4, Sbds, Ptgs1, Lpcat1, Zfpl1, Mapk12, Impa1, Serbp1,
Lmod2, Cbfa2t2, Tnfsfm13, Dip2c, Fam13b, Adamts20, Ticam2, Rph3a, Creb5, Ahcyl1, Tppp, Nln, Gjb6, Rab2a, Btnl2, Aldh9a1, Sack1g, Trib3, Ncbp2, Igsf3, Ap4s1, Lmna, Best2, Cdc42ep4, Csgalnact1,
Tmem139, Pik3cg, Morc3, St3gal6, Bspry, Susd2, Lca5l, Upp1, Hic1, Ece1, Disp2, Insc, Scly, Pdzd9, Fam53c, Syt12, Adipoq, Rpl13, Snx27, Gtf2h4, Btd, Tbxa2r, Ace, Cfl1, Sec24c,
Erp27, Slc25a32, Slc10a4, Nupr1, Vmo1, Hoxa9, Smad1, Tmem54, Oprl1, Arid3c, Ppm1h, Kcnj8, Cndp1, Pnpla6, Ndc80, Cideb, Cep68, Mybbp1a, Sf3b3, Nps, Htr2b, C2cd2l, Cd300e, Hk3, Stxbp4,
Morn1, Ogg1, Snx14, Tnxb, Dynll1, Anks3, Xkrx, Lrrc52, Gmppa, Fam107b, Ubxn1, Rad21, Cds1, Mastl, Galnt13, Rspo1, Clasp1, Arl5b, Mrps26, Rcc1, Dpep2, Crhr1, Fcer1g, Rap1a, Bicd1,
Dusp4, Plekhj1, Wnt3, Nap1l1, Nfkb2, Qrfp, Cd3g, Rab20, Il7r, Pdcl3, Tbc1d5, Vps33a, Lyve1, Cox7a1, Foxj1, Pipox, Prss8, Celsr2, Spon2, Meis3, Sepsecs, Meig1, Timm13, Calhm2, Nfx1,
Chgb, Kcnh5, Nhlrc2, Otub1, Slc2a2, Sgk1, Synpo, Bdkrb1, Lrsam1, Ddx1, Zmynd19, Ggt7, Rasgrf1, Cnga1, Tnfrsf14, Igfbpl1, Gstm5, Arhgap12, Tcea3, Nkx2-1, Snx21, Krt83, Il3ra, Anapc11, Plac8l1,
P2ry6, Sema6d, Dnmt3a, Pcdh1, Parm1, Dmkn, Cpa6, Cox5a, Srl, Rps6ka2, Adat1, Pak1ip1, Fgd5, Hcn4, Astn1, Sik3, Sh3tc1, Rhbdd3, Pycr1, Scgb3a2, Kctd9, Rorb, Exosc10, Ankrd46, Dffa,
Wfdc9, Sh3glb1, Stac, Abl2, Tbx15, Alpl, Mgat4a, Ubap1, Rd3, Cops7b, Tsfm, Cd5, Myzap, Naa20, Bsnd, Ccdc85c, Pde4c, Krtap20-2, Slc26a5, Cyth1, Fam120b, Ogdhl, Adsl, Popdc1, Shroom2,
Klk9, Nr2c2, Fam98c, Cyld, Fermt3, Col4a2, Jtb, Klhl7, Ncln, Pold2, Rad23b, Mov10, Gpc1, Stat5a, Atp1a1, Tbc1d10a, Mylk3, Bysl, Mtfmt, Sh2b3, Lrrc3, Atg9b, Tmem225, Agr3, Dusp7,
Enc1, Sdc3, Mef2b, Lgals1, Hhla1, Cltc, Mnx1, Ift74, Gpha2, Vav2, Pik3ap1, Thg1l, Col20a1, Ifnar1, Ttl, Ptgds, Xcr1, Tmprss9, Dnpep, Dbh, Ypel3, Fsd1l, Mrc2, Cd99l2, Slc18a2,
Pfn1, Tinf2, Pkn3, Echdc3, Ypel2, Gltpd2, Klhdc1, Lyst, Col15a1, Tipin, Tbc1d1, Plb1, Anks6, Sft2d1, Synrg, Tmem50a, Mlana, Abat, Tmem132c, Gnrh1, Frmpd3, Raph1, C2cd4c, Fbxo3, Ctdspl,
Cog4, Kcng3, Csf3, Pclo, Abhd15, Nin, Qsox1, Haus1, Urm1, Ttf1, Sirt5, Eef1a2, Rpl29, Kpna4, Krt79, Trafd1, Grin1, Cbll1, Gng3, Repin1, Fubp3, Muc20, Gamt, Nit2, Rhobtb3,
Csnk1d, Chchd6, Dusp18, Tsen2, Slc35f3, Rp1l1, Hdac11, Sprr2f, Mvp, Ergic2, Cd300a, Tm4sf5, Slc25a44, Oas3, Alox12, Ubxn11, Prdx6, Pcdha3, Ctse, Dpy19l4, Crebzf, Lrfn1, Jakmip1, Rab3ip, Sycp2,
Pde4b, Cd63, Gorab, Ezh2, Galnt12, Rapgef3, Gpr157, Gbf1, Mas1, Acap2, Plbd1, Htra2, Fibcd1, Rnf186, Timm44, Dgkd, Tacstd2, Shmt1, Exosc6, Nsun3, Mal, Ptprn2, Klhdc9, Kbtbd13, Arc,
Nppa, Pard3b, Ascl4, Nsdhl, Higd1a, Shb, Dsn1, Ccne2, Cd177, Rpl9, Foxo3, Foxo1, Mdfi, Ms4a7, Xkr4, Gadd45g, Nol10, Mgst3, Lemd3, Ccdc33, Naa38, Dpf2, Rbm4, Topbp1, Gemin5,
Twsg1, Kcnj12, Slc25a46, Ripk1, Arhgef16, Slc25a14, Cnr2, Acoxl, Pip5k1a, Vat1l, Psmc6, Vangl1, Pmvk, Snx8, Sorbs1, Pdcd4, Hoxa4, Tyk2, Angptl3, Rpl37, Cacna1a, Apba3, Eomes, Rrp1b, Psmb9,
Upk3a, Rara, Rasgrp2, Npy1r, Rplp1, Asah1, Pdcd1lg2, P4ha2, Hao1, Adora1, Adamts13, Txlnb, Akt2, Foxred1, Drc2, Inpp4a, Golph3l, Pparg, Elmo2, Nrg4, Man2a1, Angptl2, G6pc3, Rxra, Kcnh3,
Slc30a6, Pdp2, Znrf3, Sun5, Spag16, Plk1, Pgrmc2, Phlda1, Ubxn8, Prr15l, Fmod, Dgcr2, Fnbp4, Cep164, Nudt17, Tmc5, Cyp1a2, Pnpo, Casp6, Tnfsf11, Pip4k2c, Tnpo2, Slc2a6, Gabra1, Lrrtm2,
Sync, Man2c1, Camk2n1, Gclm, Jmjd8, Rbm14, Klrk1, Samd1, Dut, Otop1, Plk5, Spata21, Plxnb1, Sun3, Esco1, Foxs1, Dusp9, C1qc, Adamts7, Rtp3, Frem3, Atp6v1b1, Map3k8, Trip6, Cacna2d4,
Amt, Wdr4, Rps6ka5, Fbxl5, Sstr4, Padi4, Sgca, Usp48, Ppan, Dcaf5, Prkar2b, Kif3a, Cnot1, Pdzrn3, Hhipl1, Gpr27, Pcolce, Dffb, A1cf, Mfap2, B3galnt1, Myoc, Actn3, Rapgef5, Tmprss11d,
Tsr2, Ehbp1l1, Grm6, Adcy9, Wdr74, Cobl, Cpb1, Dusp3, Dbr1, S100a8, Sec22c, Akr1d1, Fam131b, Tbxas1, Edem3, Pofut2, Ly6g5b, Manba, Ccdc15, Prss50, Cbl, Lipf, Krt12, Gkap1, Gli2,
Bank1, Ctsg, Hmbs, Col7a1, Eya2, Fstl3, Kdm6b, Fcrl1, Mthfd1l, Lyl1, Cdk3, Npm1, Raver1, Ncor2, Chchd3, Bcar3, Phpt1, Col25a1, Rec8, Osgin2, Vnn1, Slc38a1, Eif3b, Tbc1d2b, Otud6b,
Pex7, Dhrs11, Scn4b, Efr3b, Sox18, Pax9, Ccr9, Pgap1, Krt5, Dmrtc1b, Arid3a, Ndrg4, Copb2, Sox2, Kcnh4, Tmed10, Ints2, Ccni, Afg2a, Mea1, Mro, Oc90, Gtf3a, Myo1a, Pisd,
Il22ra2, Entpd2, Ttll5, Csf1r, Kcns3, Rps6kl1, Hnf1b, Acrv1, Foxq1, Etv5, Syvn1, Smarca2, Pgm1, Tomm22, Ankrd34c, Stra8, Ubap2, Alx1, Insig2, Nub1, Dnajc21, Ankrd52, Sh3glb2, Igsf10, Tnfaip8l1,
Lrpap1, Anp32b, Gapt, Slc34a1, L2hgdh, Zfp2, Rit1, Sohlh1, Prdm14, Adam17, Tmem176a, Tnnt1, Vat1, Bbs5, Prf1, Rnf112, Vps28, Tmem97, Srrt, Cbx4, Rnft1, Asb3, Adam23, Gldc, Ppp1r9a,
Zbtb7a, Gnaz, Acer2, Rrbp1, Galr3, Cpt1b, Tor2a, Tars2, Eri1, C1qa, Ddx49, Klhl26, Arl13b, Tomm20, Klhl31, Nbn, Slc4a9, Bub1b, Klhl10, Marcks, Pank2, Emp2, Fgf9, Apc, Crtac1,
Fbxo39, Rspo4, Atp8b3, Trex2, Pax6, Lgals4, Cryba2, Tex12, Blk, Pfdn1, Glipr1, Nme4, Lrfn2, Ngef, Dthd1, Gstt4, Foxn3, Scgb1a1, Pgbd5, Arpc3, Mphosph6

Set: GATA3 21867929 ChIP-Seq CD8 Mouse
Study: PMID:21867929
